# negative regulation of response to cytokine stimulus

Organism: Homo sapiens
Source: miEAA, miRPathDB GO Biological process mature

microRNAs (3):
hsa-miR-135a-5p, hsa-miR-135b-5p, hsa-miR-29a-3p
